GO term: positive regulation of calcium ion import into sarcoplasmic reticulum
Species: Bos taurus
Database: Gene Ontology annotations
Description: Any process that activates or increases the frequency, rate or extent of calcium ion import into sarcoplasmic reticulum.
Identifier: GO:1902082
Synonyms: up regulation of calcium ion import into sarcoplasmic reticulum; up-regulation of calcium ion import into sarcoplasmic reticulum; upregulation of calcium ion import into sarcoplasmic reticulum
Parent terms: is a positive regulation of intracellular transport; is a positive regulation of calcium ion transport; is a regulation of calcium ion import into sarcoplasmic reticulum
Regulates: positively regulates calcium ion import into sarcoplasmic reticulum
Aspect: biological process
Evidence codes: ISS sequence or structural similarity

Genes annotated directly (1):
- ATP2A1 (ATPase sarcoplasmic/endoplasmic reticulum Ca2+ transporting 1): involved in, ISS
